response to manganese ion
Homo sapiens, Gene Ontology annotations

Any process that results in a change in state or activity of a cell or an organism (in terms of movement, secretion, enzyme production, gene expression, etc.) as a result of a manganese ion stimulus.

Identifier: GO:0010042
Synonyms: response to manganese
Parent terms: is a response to metal ion
Child terms with annotated genes: cellular response to manganese ion (10)
Aspect: biological process
Evidence codes: IEA electronic annotation; IMP mutant phenotype; ISS sequence or structural similarity

Genes annotated directly (2):
- D2HGDH (D-2-hydroxyglutarate dehydrogenase): involved in, ISS PMID:15070399
- ADAM9 (ADAM metallopeptidase domain 9): involved in, IMP PMID:11162558

Genes annotated directly: involved in, IEA (4):
- GSTK1 (glutathione S-transferase kappa 1)
- SOD2 (superoxide dismutase 2)
- TFRC (transferrin receptor)
- TSPO (translocator protein)

Further genes annotated to more specific terms (10):
ATP13A2 APP EIF2AK3 HSP90B1 LRRK2 SLFN14 BACE1 PRKN ATF4 EIF2S1
